Organism: Sus scrofa
Source: Gene Ontology annotations
Aspect: biological process
Evidence codes: IEA electronic annotation

Genes annotated directly (2):
- BECN2 (beclin 2): involved in, IEA
- GPRASP1: involved in, IEA

GO term: G protein-coupled receptor catabolic process
The chemical reactions and pathways resulting in the breakdown of a G protein-coupled receptor.
Identifier: GO:1990172
Synonyms: G-protein coupled receptor catabolic process
Parent terms: is a receptor catabolic process; is a negative regulation of G protein-coupled receptor signaling pathway
